Thick lower lip vermilion
Homo sapiens, Human Phenotype Ontology gene annotations

Increased thickness of the lower lip, leading to a prominent appearance of the lower lip. The height of the vermilion of the lower lip in the midline is more than 2 SD above the mean. Alternatively, an apparently increased height of the vermilion of the lower lip in the frontal view (subjective).

Identifier: HP:0000179
Synonyms: Full lower lip vermilion; Increased height of lower lip vermilion; Increased volume of lower lip; Increased volume of lower lip vermilion; Plump lower lip; Prominent lower lip
Parent terms: is a Abnormal lower lip morphology; is a Thick vermilion border

Genes with this phenotype in their diseases (149):
- DONSON (DNA replication fork stabilization factor DONSON): Meier-Gorlin syndrome 10 (OMIM:621528, 2/2)
- TBL2 (transducin beta like 2): Williams syndrome (ORPHA:904, very frequent)
- PPP1CB (protein phosphatase 1 catalytic subunit beta): Noonan syndrome-like disorder with loose anagen hair (ORPHA:2701, occasional)
- RHOBTB2 (Rho related BTB domain containing 2): developmental and epileptic encephalopathy, 64 (OMIM:618004, 1/10)
- MAU2 (MAU2 sister chromatid cohesion factor): Cornelia de Lange syndrome 7 (OMIM:621570, 5/18)
- SMARCA4 (SWI/SNF related BAF chromatin remodeling complex subunit ATPase 4): Coffin-Siris syndrome (ORPHA:1465, very frequent); intellectual disability, autosomal dominant 16 (OMIM:614609, 10/12)
- SIN3A (SIN3 transcription regulator family member A): 15q24 microdeletion syndrome (ORPHA:94065, occasional); chromosome 15q24 deletion syndrome (OMIM:613406)
- KCNN3 (potassium calcium-activated channel subfamily N member 3): Zimmermann-Laband syndrome 3 (OMIM:618658, 1/3)
- SHOC2 (SHOC2 leucine rich repeat scaffold protein): Noonan syndrome-like disorder with loose anagen hair (ORPHA:2701, occasional)
- PIGL (phosphatidylinositol glycan anchor biosynthesis class L): CHIME syndrome (OMIM:280000)
- SOS1 (SOS Ras/Rac guanine nucleotide exchange factor 1): Noonan syndrome (ORPHA:648, very frequent)
- SOX4 (SRY-box transcription factor 4): Coffin-Siris syndrome (ORPHA:1465, very frequent)
- FTSJ1 (FtsJ RNA 2'-O-methyltransferase 1): intellectual developmental disorder, X-linked 9 (OMIM:309549)
- TMEM270 (transmembrane protein 270): Williams syndrome (ORPHA:904, very frequent)
- CA2 (carbonic anhydrase 2): Osteopetrosis with renal tubular acidosis (ORPHA:2785, occasional)
- NAGA (alpha-N-acetylgalactosaminidase): alpha-N-acetylgalactosaminidase deficiency type 2 (OMIM:609242)
- TBC1D24 (TBC1 domain family member 24): DOORS syndrome (OMIM:220500, 14/19); DOORS syndrome (ORPHA:79500, frequent)
- SCN1A (sodium voltage-gated channel alpha subunit 1): Epilepsy with myoclonic-atonic seizures (ORPHA:1942, very rare)
- PHGDH (phosphoglycerate dehydrogenase): Neu-Laxova syndrome 1 (OMIM:256520)
- SOX11 (SRY-box transcription factor 11): Coffin-Siris syndrome (ORPHA:1465, very frequent)
- METTL27 (methyltransferase like 27): Williams syndrome (ORPHA:904, very frequent)
- KMT2C (lysine methyltransferase 2C): Kleefstra syndrome due to a point mutation (ORPHA:261652, occasional)
- POU4F1 (POU class 4 homeobox 1): Non-progressive cerebellar ataxia with intellectual disability (ORPHA:314647, frequent)
- SMARCE1 (SWI/SNF related BAF chromatin remodeling complex subunit E1): Coffin-Siris syndrome (ORPHA:1465, very frequent); Coffin-Siris syndrome 5 (OMIM:616938)
- NEU1 (neuraminidase 1): Sialidosis type 1 (ORPHA:812, very frequent)
- CBL (Cbl proto-oncogene): Noonan syndrome (ORPHA:648, very frequent)
- WDR26 (WD repeat domain 26): Skraban-Deardorff syndrome (OMIM:617616, 1/1)
- AFF3 (ALF transcription elongation factor 3): KINSSHIP syndrome (OMIM:619297, 1/18)
- ELFN1 (extracellular leucine rich repeat and fibronectin type III domain containing 1): Dursun-Ozgul neurodevelopmental syndrome (OMIM:621344, 4/4)
- RNF135 (ring finger protein 135): Overgrowth-macrocephaly-facial dysmorphism syndrome (ORPHA:137634, very frequent)
- RRAS (RAS related): Noonan syndrome (ORPHA:648, very frequent)
- STRADA (STE20 related adaptor alpha): polyhydramnios, megalencephaly, and symptomatic epilepsy (OMIM:611087, 16/16)
- MAP2K2 (mitogen-activated protein kinase kinase 2): cardiofaciocutaneous syndrome 1 (OMIM:115150, 1/1)
- RRAS2 (RAS related 2): Noonan syndrome (ORPHA:648, very frequent)
- ABCC9 (ATP binding cassette subfamily C member 9): hypertrichotic osteochondrodysplasia Cantu type (OMIM:239850)
- RFC2 (replication factor C subunit 2): Williams syndrome (ORPHA:904, very frequent)
- GON4L (gon-4 like): Li-Takada-Miyake syndrome (OMIM:621212, 1/3)
- SOS2 (SOS Ras/Rho guanine nucleotide exchange factor 2): Noonan syndrome (ORPHA:648, very frequent)
- AGA (aspartylglucosaminidase): aspartylglucosaminuria (OMIM:208400)
- ARID1A (AT-rich interaction domain 1A): Coffin-Siris syndrome (ORPHA:1465, very frequent); intellectual disability, autosomal dominant 14 (OMIM:614607, 1/1)
- ARID1B (AT-rich interaction domain 1B): Coffin-Siris syndrome 1 (OMIM:135900); Coffin-Siris syndrome (ORPHA:1465, very frequent)
- ADNP (activity dependent neuroprotector homeobox): Helsmoortel-Van der Aa syndrome (ORPHA:404448, occasional); ADNP-related multiple congenital anomalies - intellectual disability - autism spectrum disorder (OMIM:615873, 20/55)
- SETD1B (SET domain containing 1B, histone lysine methyltransferase): intellectual developmental disorder with seizures and language delay (OMIM:619000, 1/2)
- ANTXR1 (ANTXR cell adhesion molecule 1): GAPO syndrome (OMIM:230740, 4/4)
- TASP1 (taspase 1): Suleiman-El-Hattab syndrome (OMIM:618950, 2/4)
- B9D1 (B9 domain containing 1): Joubert syndrome 27 (OMIM:617120, 1/2)
- GLA (galactosidase alpha): Fabry disease (ORPHA:324, frequent)
- FBXO11 (F-box protein 11): intellectual developmental disorder with dysmorphic facies and behavioral abnormalities (OMIM:618089, 1/20)
- KIF15 (kinesin family member 15): 21q22.11q22.12 microdeletion syndrome (ORPHA:261323, occasional)
- LTBP3 (latent transforming growth factor beta binding protein 3): Acromicric dysplasia (ORPHA:969, frequent)
- CHD2 (chromodomain helicase DNA binding protein 2): Epilepsy with myoclonic-atonic seizures (ORPHA:1942, very rare)
- ELN (elastin): Williams syndrome (ORPHA:904, very frequent); Williams-Beuren syndrome (OMIM:194050, frequent)
- HDAC4 (histone deacetylase 4): neurodevelopmental disorder with central hypotonia and dysmorphic facies (OMIM:619797, 5/6)
- RBSN (rabenosyn, RAB effector): Kariminejad neurodevelopmental syndrome (OMIM:620937, 3/3)
- FUCA1 (alpha-L-fucosidase 1): fucosidosis (OMIM:230000)
- GTF2IRD2 (GTF2I repeat domain containing 2): Williams syndrome (ORPHA:904, very frequent)
- GTF2I (general transcription factor IIi): Williams syndrome (ORPHA:904, very frequent)
- NEXMIF (neurite extension and migration factor): Epilepsy with myoclonic-atonic seizures (ORPHA:1942, very rare)
- CAMTA1 (calmodulin binding transcription activator 1): Non-progressive cerebellar ataxia with intellectual disability (ORPHA:314647, frequent); cerebellar dysfunction with variable cognitive and behavioral abnormalities (OMIM:614756)
- HECW2 (HECT, C2 and WW domain containing E3 ubiquitin protein ligase 2): neurodevelopmental disorder with hypotonia, seizures, and absent language (OMIM:617268)
- CDH11 (cadherin 11): Elsahy-Waters syndrome (OMIM:211380)
- SYNGAP1 (synaptic Ras GTPase activating protein 1): Epilepsy with myoclonic-atonic seizures (ORPHA:1942, very rare)
- MED12 (mediator complex subunit 12): FG syndrome 1 (OMIM:305450)
- BUD23 (BUD23 rRNA methyltransferase and ribosome maturation factor): Williams syndrome (ORPHA:904, very frequent)
- BORCS8 (BLOC-1 related complex subunit 8): neurodegeneration, infantile-onset, with optic atrophy and brain abnormalities (OMIM:620987, 2/3)
- CUL4B (cullin 4B): intellectual developmental disorder, X-linked, syndromic, Cabezas type (OMIM:300354, 6/17); X-linked intellectual disability, Cabezas type (ORPHA:85293, frequent)
- AP2M1 (adaptor related protein complex 2 subunit mu 1): Epilepsy with myoclonic-atonic seizures (ORPHA:1942, very rare)
- ATRX (ATRX chromatin remodeler): alpha-thalassemia/impaired intellectual development syndrome, X-linked (OMIM:301040); X-linked alpha-thalassemia-intellectual disability syndrome (ORPHA:847, frequent); intellectual disability-hypotonic facies syndrome, X-linked, 1 (OMIM:309580)
- LTBP1 (latent transforming growth factor beta binding protein 1): cutis laxa, autosomal recessive, type 2E (OMIM:619451, 7/8)
- KLHL20 (kelch like family member 20): neurodevelopmental disorder with early-onset seizures, facial dysmorphism, and behavioral abnormalities (OMIM:621390, 6/14)
- RAF1 (Raf-1 proto-oncogene, serine/threonine kinase): LEOPARD syndrome 2 (OMIM:611554); Noonan syndrome (ORPHA:648, very frequent)
- NRAS (NRAS proto-oncogene, GTPase): Noonan syndrome (ORPHA:648, very frequent)
- SMS (spermine synthase): X-linked intellectual disability, Snyder type (ORPHA:3063, frequent); intellectual developmental disorder, X-linked, syndromic, Snyder-Robinson type (OMIM:309583, 2/2)
- ATP6V1B2 (ATPase H+ transporting V1 subunit B2): DOORS syndrome (ORPHA:79500, frequent)
- EIF4H (eukaryotic translation initiation factor 4H): Williams syndrome (ORPHA:904, very frequent)
- GJA8 (gap junction protein alpha 8): chromosome 1q21.1 deletion syndrome (OMIM:612474, 2/21)
- GNAI1 (G protein subunit alpha i1): neurodevelopmental disorder with hypotonia, impaired speech, and behavioral abnormalities (OMIM:619854, 4/24)
- GTF2IRD1 (GTF2I repeat domain containing 1): Williams syndrome (ORPHA:904, very frequent)
- TMEM53 (transmembrane protein 53): craniotubular dysplasia, Ikegawa type (OMIM:619727, 1/5)
- CDT1 (chromatin licensing and DNA replication factor 1): Meier-Gorlin syndrome 4 (OMIM:613804, 6/7)
- BRAF (B-Raf proto-oncogene, serine/threonine kinase): cardiofaciocutaneous syndrome 1 (OMIM:115150, 1/1); Noonan syndrome (ORPHA:648, very frequent)
- HUWE1 (HECT, UBA and WWE domain containing E3 ubiquitin protein ligase 1): intellectual developmental disorder, X-linked, syndromic, Turner type (OMIM:309590, 6/21)
- MRAS (muscle RAS oncogene homolog): Noonan syndrome (ORPHA:648, very frequent)
- COL11A1 (collagen type XI alpha 1 chain): Marshall syndrome (OMIM:154780); Marshall syndrome (ORPHA:560, very frequent)
- VPS37D (VPS37D subunit of ESCRT-I): Williams syndrome (ORPHA:904, very frequent)
- GJA5 (gap junction protein alpha 5): chromosome 1q21.1 deletion syndrome (OMIM:612474, 2/21)
- SMARCB1 (SWI/SNF related BAF chromatin remodeling complex subunit B1): Coffin-Siris syndrome (ORPHA:1465, very frequent)
- PTH1R (parathyroid hormone 1 receptor): Eiken syndrome (OMIM:600002, 1/1)
- ACER3 (alkaline ceramidase 3): alkaline ceramidase 3 deficiency (OMIM:617762, 2/2)
- CUL7 (cullin 7): 3M syndrome 1 (OMIM:273750, 1/1)
- YY1 (YY1 transcription factor): Gabriele-de Vries syndrome (ORPHA:506358, very frequent); Gabriele de Vries syndrome (OMIM:617557, 8/10)
- KIF11 (kinesin family member 11): microcephaly with or without chorioretinopathy, lymphedema, or impaired intellectual development (OMIM:152950)
- NCF1 (neutrophil cytosolic factor 1): Williams syndrome (ORPHA:904, very frequent)
- CLIP2 (CAP-Gly domain containing linker protein 2): Williams syndrome (ORPHA:904, very frequent)
- TMEM147 (transmembrane protein 147): neurodevelopmental disorder with facial dysmorphism, absent language, and pseudo-pelger-huet anomaly (OMIM:620075, 1/22)
- AMER1 (APC membrane recruitment protein 1): osteopathia striata with cranial sclerosis (OMIM:300373)
- KMT2D (lysine methyltransferase 2D): Kabuki syndrome 1 (OMIM:147920, 4/4)
- RPS6KA3 (ribosomal protein S6 kinase A3): Coffin-Lowry syndrome (OMIM:303600, 1/1); Coffin-Lowry syndrome (ORPHA:192, very frequent); intellectual developmental disorder, X-linked 19 (OMIM:300844, 5/6)
- RNU4-2 (RNA, U4 small nuclear 2): neurodevelopmental disorder with hypotonia, brain anomalies, distinctive facies, and absent language (OMIM:620851, 2/49)
- SMARCA2 (SWI/SNF related BAF chromatin remodeling complex subunit ATPase 2): intellectual disability-sparse hair-brachydactyly syndrome (OMIM:601358, 32/36)
- SMARCD1 (SWI/SNF related BAF chromatin remodeling complex subunit D1): Coffin-Siris syndrome (ORPHA:1465, very frequent)
- FLNA (filamin A): FLNA-related X-linked myxomatous valvular dysplasia (ORPHA:555877, very rare)
- CDKL5 (cyclin dependent kinase like 5): developmental and epileptic encephalopathy, 2 (OMIM:300672)
- HRAS (HRas proto-oncogene, GTPase): Costello syndrome (ORPHA:3071, frequent); Costello syndrome (OMIM:218040)
- PSMB8 (proteasome 20S subunit beta 8): proteasome-associated autoinflammatory syndrome 1 (OMIM:256040)
- RBMX (RNA binding motif protein X-linked): intellectual developmental disorder, X-linked, syndromic, Shashi type (OMIM:300238, 7/7)
- GLI2 (GLI family zinc finger 2): holoprosencephaly 9 (OMIM:610829, 1/4)
- MAP2K1 (mitogen-activated protein kinase kinase 1): cardiofaciocutaneous syndrome 1 (OMIM:115150, 1/1)
- RASA2 (RAS p21 protein activator 2): Noonan syndrome (ORPHA:648, very frequent)
- LZTR1 (leucine zipper like post translational regulator 1): Noonan syndrome (ORPHA:648, very frequent)
- EHMT1 (euchromatic histone lysine methyltransferase 1): Kleefstra syndrome due to a point mutation (ORPHA:261652, occasional)
- PUS7 (pseudouridine synthase 7): intellectual developmental disorder with abnormal behavior, microcephaly, and short stature (OMIM:618342, 1/3)
- IDS (iduronate 2-sulfatase): mucopolysaccharidosis type 2 (OMIM:309900, 1/1)
- KAT5 (lysine acetyltransferase 5): neurodevelopmental disorder with dysmorphic facies, sleep disturbance, and brain abnormalities (OMIM:619103, 1/3)
- GNS (glucosamine (N-acetyl)-6-sulfatase): mucopolysaccharidosis type 3D (OMIM:252940)
- SPRED2 (sprouty related EVH1 domain containing 2): Noonan syndrome (ORPHA:648, very frequent)
- DNAJC30 (DnaJ heat shock protein family (Hsp40) member C30): Williams syndrome (ORPHA:904, very frequent)
- RIT1 (Ras like without CAAX 1): Noonan syndrome (ORPHA:648, very frequent)
- INSR (insulin receptor): Donohue syndrome (OMIM:246200)
- RET (ret proto-oncogene): multiple endocrine neoplasia type 2B (OMIM:162300)
- KRAS (KRas proto-oncogene, GTPase): cardiofaciocutaneous syndrome 1 (OMIM:115150, 1/1); Noonan syndrome (ORPHA:648, very frequent)
- KDM6A (lysine demethylase 6A): Kabuki syndrome 1 (OMIM:147920, 4/4)
- ARID2 (AT-rich interaction domain 2): Coffin-Siris syndrome (ORPHA:1465, very frequent); Coffin-Siris syndrome 6 (OMIM:617808, 3/3)
- FRMD4A (FERM domain containing 4A): Severe intellectual disability-corpus callosum agenesis-facial dysmorphism-cerebellar ataxia syndrome (ORPHA:466688, frequent)
- FKBP6 (FKBP prolyl isomerase family member 6 (inactive)): Williams syndrome (ORPHA:904, very frequent)
- SLC2A1 (solute carrier family 2 member 1): Epilepsy with myoclonic-atonic seizures (ORPHA:1942, very rare)
- NANS (N-acetylneuraminate synthase): spondyloepimetaphyseal dysplasia, Genevieve type (OMIM:610442)
- SLC6A1 (solute carrier family 6 member 1): Epilepsy with myoclonic-atonic seizures (ORPHA:1942, very rare)
- GTF3C3 (general transcription factor IIIC subunit 3): neurodevelopmental disorder with dysmorphic facies, brain anomalies, and seizures (OMIM:621201, 4/4)
- SMG9 (SMG9 nonsense mediated mRNA decay factor): heart and brain malformation syndrome (OMIM:616920, 1/2)
- SMC5 (structural maintenance of chromosomes 5): Atelis syndrome 2 (OMIM:620185, 1/4)
- ZBTB20 (zinc finger and BTB domain containing 20): Primrose syndrome (OMIM:259050, 6/8)
- GINS3 (GINS complex subunit 3): Meier-Gorlin syndrome 9 (OMIM:621512, 1/1)
- PTPN11 (protein tyrosine phosphatase non-receptor type 11): Noonan syndrome (ORPHA:648, very frequent)
- EBF3 (EBF transcription factor 3): hypotonia, ataxia, and delayed development syndrome (OMIM:617330, 2/10)
- FBN1 (fibrillin 1): Acromicric dysplasia (ORPHA:969, frequent); Acromicric dysplasia (OMIM:102370)
- ECM1 (extracellular matrix protein 1): Lipoid proteinosis (ORPHA:530, very frequent)
- TAF4 (TATA-box binding protein associated factor 4): intellectual developmental disorder, autosomal dominant 73 (OMIM:620450, 1/1)
- BAZ1B (bromodomain adjacent to zinc finger domain 1B): Williams syndrome (ORPHA:904, very frequent)
- LIMK1 (LIM domain kinase 1): Williams syndrome (ORPHA:904, very frequent)
- ZEB2 (zinc finger E-box binding homeobox 2): Mowat-Wilson syndrome due to a ZEB2 point mutation (ORPHA:261552, frequent); Mowat-Wilson syndrome due to monosomy 2q22 (ORPHA:261537, frequent)
- UGDH (UDP-glucose 6-dehydrogenase): developmental and epileptic encephalopathy, 84 (OMIM:618792, 4/30)
- SMARCC2 (SWI/SNF related BAF chromatin remodeling complex subunit C2): Coffin-Siris syndrome 8 (OMIM:618362, 5/15); Coffin-Siris syndrome (ORPHA:1465, very frequent)
- DYRK1A (dual specificity tyrosine phosphorylation regulated kinase 1A): DYRK1A-related intellectual disability syndrome (OMIM:614104, 3/6)
- STX1A (syntaxin 1A): Williams syndrome (ORPHA:904, very frequent)
- DEAF1 (DEAF1 transcription factor): intellectual disability, autosomal dominant 24 (OMIM:615828, 3/4)
- MLXIPL (MLX interacting protein like): Williams-Beuren syndrome (OMIM:194050, frequent)
- RPS23 (ribosomal protein S23): brachycephaly, trichomegaly, and developmental delay (OMIM:617412, 1/2)
- DPF2 (double PHD fingers 2): Coffin-Siris syndrome (ORPHA:1465, very frequent); Coffin-Siris syndrome 7 (OMIM:618027, 4/8)
